Relations of Homo sapiens SLITRK2 in MSigDB transcription factor motif sets, through Pathway Commons

SLITRK2 has its expression controlled by CDC5L; CEBPA; CEBPG; CUX1; DBP; FOXA1; FOXC1; FOXD3; FOXF2; FOXI1; FOXJ1; FOXJ2; FOXO4; GATA1; GATA6; HNF4A; IRF7; LEF1; LHX3; MECOM; MTF1; NFE2L1; NR1H4; PAX4; PAX6.
SLITRK2 has its expression controlled by PBX1; PDX1; PITX2; POU1F1; POU2F1; POU3F1; SOX5; SRY; STAT5A; STAT6; TCF3; TEF; VSX1; ZNF384.